Organism: Sus scrofa
Source: Gene Ontology annotations
Aspect: molecular function
Evidence codes: IBA biological aspect of ancestor; IEA electronic annotation

Genes annotated directly (2):
- MARS1 (methionyl-tRNA synthetase 1): enables, IEA; IBA
- MARS2 (methionyl-tRNA synthetase 2, mitochondrial): enables, IEA; IBA

GO term: methionine-tRNA ligase activity
Catalysis of the reaction: ATP + L-methionine + tRNA(Met) = AMP + diphosphate + L-methionyl-tRNA(Met).
Identifier: GO:0004825
Synonyms: methionyl-tRNA synthetase activity
Parent terms: is a aminoacyl-tRNA ligase activity
